Neuron Degeneration MP:0003224
Mus musculus, Enrichr library MGI Mammalian Phenotype Level 4 2024

Set type: genes associated with a phenotype
Resource: http://www.informatics.jax.org/

Genes (50):
- Nos2 (nitric oxide synthase 2, inducible)
- Retreg1 (reticulophagy regulator 1)
- Marveld1 (MARVEL (membrane-associating) domain containing 1)
- Csf1r (colony stimulating factor 1 receptor)
- Psap (prosaposin)
- Park7 (Parkinson disease (autosomal recessive, early onset) 7)
- Nemf (nuclear export mediator factor)
- Cp (ceruloplasmin)
- Npas4 (neuronal PAS domain protein 4)
- Slc33a1 (solute carrier family 33 (acetyl-CoA transporter), member 1)
- Mavs (mitochondrial antiviral signaling protein)
- Abcd2 (ATP-binding cassette, sub-family D member 2)
- Sorl1 (sortilin-related receptor, LDLR class A repeats-containing)
- Htt (huntingtin)
- Pex13 (peroxisomal biogenesis factor 13)
- Hpca (hippocalcin)
- Psen1 (presenilin 1)
- Prkn (parkin RBR E3 ubiquitin protein ligase)
- Ndufs4 (NADH:ubiquinone oxidoreductase core subunit S4)
- Pycr2 (pyrroline-5-carboxylate reductase family, member 2)
- Hfe (homeostatic iron regulator)
- Tubb4a (tubulin, beta 4A class IVA)
- Slc9a1 (solute carrier family 9 (sodium/hydrogen exchanger), member 1)
- Ltn1 (listerin E3 ubiquitin protein ligase 1)
- Cntnap4 (contactin associated protein-like 4)
- Kif1a (kinesin family member 1A)
- Gpr37 (G protein-coupled receptor 37)
- Ubb (ubiquitin B)
- Erbb3 (erb-b2 receptor tyrosine kinase 3)
- Sbf2 (SET binding factor 2)
- Pitrm1 (pitrilysin metallepetidase 1)
- Pitpna (phosphatidylinositol transfer protein, alpha)
- Sod2 (superoxide dismutase 2, mitochondrial)
- Fig4 (FIG4 phosphoinositide 5-phosphatase)
- Dst (dystonin)
- Atp7b (ATPase, copper transporting, beta polypeptide)
- Ctsd (cathepsin D)
- Mpz (myelin protein zero)
- Vegfb (vascular endothelial growth factor B)
- Slc18a2 (solute carrier family 18 (vesicular monoamine), member 2)
- Pla2g6 (phospholipase A2, group VI)
- Stxbp1 (syntaxin binding protein 1)
- Prnp (prion protein)
- Esr2 (estrogen receptor 2 (beta))
- Lynx1 (Ly6/neurotoxin 1)
- Atp6ap1 (ATPase, H+ transporting, lysosomal accessory protein 1)
- Cers1 (ceramide synthase 1)
- Flt1 (FMS-like tyrosine kinase 1)
- Atm (ataxia telangiectasia mutated)
- Lrp8 (low density lipoprotein receptor-related protein 8, apolipoprotein e receptor)
